Disease: Myocardial Ischemia
Species: Homo sapiens
Database: DisGeNET, curated associations
UMLS: C0151744
Class: Disease or Syndrome

Associated genes (176):
- CRP: score 0.60; CTD; 1 papers
- EDN1: score 0.56; CTD; 3 papers
- IGF1: score 0.55; CTD; 1 papers
- CCL2: score 0.55; CTD; 1 papers
- HMOX1: score 0.52; CTD; 1 papers
- CD38: score 0.50; CTD; 1 papers
- KCNJ8: score 0.50; CTD; 1 papers
- PPP3R1: score 0.50; CTD; 1 papers
- AGT: score 0.40; CTD; 1 papers
- TNF: score 0.40; CTD; 2 papers
- VEGFA: score 0.40; CTD; 5 papers
- IL6: score 0.39; CTD; 1 papers
- NOS3: score 0.38; CTD; 1 papers
- HGF: score 0.36; CTD; 1 papers
- IL1B: score 0.36; CTD; 1 papers
- HMGB1 (high mobility group box 1): score 0.35; CTD; 1 papers
- ICAM1: score 0.35; CTD; 1 papers
- ADIPOQ: score 0.35; CTD; 1 papers
- JAK2: score 0.34; CTD; 2 papers
- ADRB2: score 0.33; CTD; 1 papers
- MAPK14: score 0.33; CTD; 1 papers
- CTNNB1: score 0.33; CTD; 1 papers
- ADRB1: score 0.32; CTD; 1 papers
- AREG: score 0.32; CTD; 1 papers
- F3: score 0.32; CTD; 1 papers
- FGF2: score 0.32; CTD; 2 papers
- IGFBP3: score 0.32; CTD; 1 papers
- IL1A: score 0.32; CTD; 1 papers
- TCF7L2: score 0.32; CTD; 1 papers
- CALR: score 0.31; CTD; 1 papers
- CD36 (CD36 molecule (CD36 blood group)): score 0.31; CTD; 1 papers
- CIRBP: score 0.31; CTD; 1 papers
- CRK: score 0.31; CTD; 1 papers
- ELN: score 0.31; CTD; 1 papers
- EPHX2: score 0.31; CTD; 1 papers
- FGF1: score 0.31; CTD; 1 papers
- GCLC: score 0.31; CTD; 1 papers
- IL6ST: score 0.31; CTD; 1 papers
- CXCL10: score 0.31; CTD; 1 papers
- NPPA: score 0.31; CTD; 1 papers
- POMC: score 0.31; CTD; 1 papers
- CCL4: score 0.31; CTD; 1 papers
- SELP: score 0.31; CTD; 1 papers
- SOD2: score 0.31; CTD; 1 papers
- SPARC: score 0.31; CTD; 1 papers
- SULT1A1: score 0.31; CTD; 1 papers
- VCAM1: score 0.31; CTD; 1 papers
- GDF15: score 0.31; CTD; 1 papers
- ACTB: score 0.30; CTD; 1 papers
- TLE5: score 0.30; CTD; 1 papers
- AK1: score 0.30; CTD; 1 papers
- ALDOA: score 0.30; CTD; 1 papers
- APLP2: score 0.30; CTD; 1 papers
- RHOC (ras homolog family member C): score 0.30; CTD; 1 papers
- BMAL1: score 0.30; CTD; 1 papers
- ATP1A1: score 0.30; CTD; 1 papers
- CCND1: score 0.30; CTD; 1 papers
- C1QB: score 0.30; CTD; 1 papers
- CAMK2D: score 0.30; CTD; 1 papers
- CANX (calnexin): score 0.30; CTD; 1 papers
- CCND2: score 0.30; CTD; 1 papers
- CDH2: score 0.30; CTD; 1 papers
- CEBPD: score 0.30; CTD; 1 papers
- CTSC: score 0.30; CTD; 1 papers
- MAP3K8: score 0.30; CTD; 1 papers
- COX5B: score 0.30; CTD; 1 papers
- CPT1B: score 0.30; CTD; 1 papers
- DCN: score 0.30; CTD; 1 papers
- DLAT: score 0.30; CTD; 1 papers
- DUSP1: score 0.30; CTD; 1 papers
- DUSP6: score 0.30; CTD; 1 papers
- EGR2: score 0.30; CTD; 1 papers
- ENSA (endosulfine alpha): score 0.30; CTD; 1 papers
- EPHX1: score 0.30; CTD; 1 papers
- F2RL1: score 0.30; CTD; 1 papers
- FABP5: score 0.30; CTD; 1 papers
- GATM: score 0.30; CTD; 1 papers
- GBP2: score 0.30; CTD; 1 papers
- GCH1: score 0.30; CTD; 1 papers
- GHR: score 0.30; CTD; 1 papers
- GK: score 0.30; CTD; 1 papers
- GNA12: score 0.30; CTD; 1 papers
- CXCL2: score 0.30; CTD; 1 papers
- GSTA1: score 0.30; CTD; 1 papers
- GSTM2: score 0.30; CTD; 1 papers
- GSTP1: score 0.30; CTD; 1 papers
- GYG1 (glycogenin 1): score 0.30; CTD; 1 papers
- HADHA: score 0.30; CTD; 1 papers
- HIVEP2: score 0.30; CTD; 1 papers
- HK1: score 0.30; CTD; 1 papers
- HK2: score 0.30; CTD; 1 papers
- HMGCS2: score 0.30; CTD; 1 papers
- NR4A1: score 0.30; CTD; 1 papers
- HSPA1A: score 0.30; CTD; 1 papers
- HSPA2: score 0.30; CTD; 1 papers
- HSPA9: score 0.30; CTD; 1 papers
- ID1: score 0.30; CTD; 1 papers
- ID3: score 0.30; CTD; 1 papers
- IFNGR1: score 0.30; CTD; 1 papers
- IRF1: score 0.30; CTD; 1 papers
- JUNB: score 0.30; CTD; 1 papers
- KDR: score 0.30; CTD; 1 papers
- MEOX2: score 0.30; CTD; 1 papers
- KITLG: score 0.30; CTD; 1 papers
- ALDH6A1 (aldehyde dehydrogenase 6 family member A1): score 0.30; CTD; 1 papers
- MSN: score 0.30; CTD; 1 papers
- MX1: score 0.30; CTD; 1 papers
- NUCLEOLIN: score 0.30; CTD; 1 papers
- NEDD4: score 0.30; CTD; 1 papers
- NFKBIA: score 0.30; CTD; 1 papers
- P4HB: score 0.30; CTD; 1 papers
- PEBP1: score 0.30; CTD; 1 papers
- PDE4B: score 0.30; CTD; 1 papers
- PDHA1: score 0.30; CTD; 1 papers
- PDK4: score 0.30; CTD; 1 papers
- PFKFB3: score 0.30; CTD; 1 papers
- PFKM: score 0.30; CTD; 1 papers
- PGM1: score 0.30; CTD; 1 papers
- PLA2G2A: score 0.30; CTD; 1 papers
- PPAT: score 0.30; CTD; 1 papers
- PPM1B: score 0.30; CTD; 1 papers
- PPP2CA: score 0.30; CTD; 1 papers
- PRKCE: score 0.30; CTD; 1 papers
- PSMB5: score 0.30; CTD; 1 papers
- PTPRA: score 0.30; CTD; 1 papers
- PYGB: score 0.30; CTD; 1 papers
- RAB5A: score 0.30; CTD; 1 papers
- RPL17: score 0.30; CTD; 1 papers
- RTN1: score 0.30; CTD; 1 papers
- RXRG: score 0.30; CTD; 1 papers
- RYR2: score 0.30; CTD; 1 papers
- CCL3: score 0.30; CTD; 1 papers
- CX3CL1: score 0.30; CTD; 1 papers
- SELE: score 0.30; CTD; 1 papers
- SLC6A6 (solute carrier family 6 member 6): score 0.30; CTD; 1 papers
- SLC8A1: score 0.30; CTD; 1 papers
- STAT5A: score 0.30; CTD; 1 papers
- TAP1: score 0.30; CTD; 1 papers
- ZEB1 (zinc finger E-box binding homeobox 1): score 0.30; CTD; 1 papers
- TFRC: score 0.30; CTD; 1 papers
- TLE4: score 0.30; CTD; 1 papers
- TMPO: score 0.30; CTD; 1 papers
- TNNT2: score 0.30; CTD; 1 papers
- TXNRD1 (thioredoxin reductase 1): score 0.30; CTD; 1 papers
- UGCG: score 0.30; CTD; 1 papers
- UQCRFS1: score 0.30; CTD; 1 papers
- ZFP36: score 0.30; CTD; 1 papers
- TUBA1A: score 0.30; CTD; 1 papers
- RAB7A: score 0.30; CTD; 1 papers
- AXIN2: score 0.30; CTD; 1 papers
- BHLHE40 (basic helix-loop-helix family member e40): score 0.30; CTD; 1 papers
- SNAP23 (synaptosome associated protein 23): score 0.30; CTD; 1 papers
- SOCS3: score 0.30; CTD; 1 papers
- KLF4: score 0.30; CTD; 1 papers
- EIF2AK3: score 0.30; CTD; 1 papers
- PRDX6: score 0.30; CTD; 1 papers
- FEZ2: score 0.30; CTD; 1 papers
- DNM1L: score 0.30; CTD; 1 papers
- CLEC10A: score 0.30; CTD; 1 papers
- PDLIM5: score 0.30; CTD; 1 papers
- RALBP1: score 0.30; CTD; 1 papers
- TMED2: score 0.30; CTD; 1 papers
- ACOT2: score 0.30; CTD; 1 papers
- MAPRE1: score 0.30; CTD; 1 papers
- CES3: score 0.30; CTD; 1 papers
- NPTN: score 0.30; CTD; 1 papers
- RGCC: score 0.30; CTD; 1 papers
- FEV: score 0.30; CTD; 1 papers
- GAS5: score 0.30; CTD; 1 papers
- ADM2: score 0.30; CTD; 1 papers
- RAB1B: score 0.30; CTD; 1 papers
- EIF2A: score 0.30; CTD; 1 papers
- CTTNBP2: score 0.30; CTD; 1 papers
- RSAD2: score 0.30; CTD; 1 papers
- RLN3: score 0.30; CTD; 1 papers
- RAB12: score 0.30; CTD; 1 papers
